Organism: Xenopus tropicalis
Source: Gene Ontology annotations
Aspect: cellular component
Evidence codes: IBA biological aspect of ancestor; IEA electronic annotation

Genes annotated directly (2):
- tp53inp2 (tumor protein p53 inducible nuclear protein 2): located in, IEA | is active in, IBA
- tp53inp1 (tumor protein p53 inducible nuclear protein 1): located in, IEA | is active in, IBA

Genes annotated directly: located in, IEA (25):
- ambra1 (autophagy/beclin-1 regulator 1)
- atg4b (autophagy related 4B, cysteine peptidase)
- becn1 (beclin 1, autophagy related)
- gabarap (GABA(A) receptor-associated protein)
- gabarapl1 (GABA(A) receptor-associated protein like 1)
- gabarapl2 (GABA(A) receptor-associated protein like 2)
- map1lc3a (microtubule associated protein 1 light chain 3 alpha)
- map1lc3b (microtubule associated protein 1 light chain 3 beta)
- map1lc3c (microtubule associated protein 1 light chain 3 gamma)
- nbr1 (neighbor of BRCA1 gene 1)
- optn (optineurin)
- pik3r4 (phosphoinositide-3-kinase regulatory subunit 4)
- rab12 (RAB12, member RAS oncogene family)
- rab23 (RAB23, member RAS oncogene family)
- sqstm1 (sequestosome 1)
- tbc1d5 (TBC1 domain family member 5)
- tmem230 (transmembrane protein 230)
- ubqln1 (ubiquilin 1)
- ubqln4 (ubiquilin 4)
- uvrag (UV radiation resistance associated)
- vps11 (VPS11, CORVET/HOPS core subunit)
- vps33a (VPS33A, CORVET/HOPS core subunit)
- wdr81 (WD repeat domain 81)
- wipi1 (WD repeat domain, phosphoinositide interacting 1)
- wipi2 (WD repeat domain, phosphoinositide interacting 2)

Genes annotated directly: is active in, IBA (13):
- atg13 (autophagy related 13)
- atg14 (autophagy related 14)
- atg5 (autophagy related 5)
- atg9a (autophagy related 9A)
- atg9b (autophagy related 9B)
- c1h9orf72 (chromosome 1 C9orf72 homolog)
- rab3gap2 (RAB3 GTPase activating non-catalytic protein subunit 2)
- sting1 (stimulator of interferon response cGAMP interactor 1)
- stk35 (serine/threonine kinase 35)
- tbc1d25 (TBC1 domain family member 25)
- ulk1 (unc-51 like autophagy activating kinase 1)
- ulk2 (unc-51 like autophagy activating kinase 2)
- ulk3 (unc-51 like kinase 3)

Further genes annotated to more specific terms (16):
tex264 atg16l1 rab24 calcoco2 rubcnl lamp2 tm9sf1 rab30 atg12 jmy LOC100496229 atp6ap2 tmem150b snap29 atp13a2 tecpr1

GO term: autophagosome
A double-membrane-bounded compartment that engulfs endogenous cellular material as well as invading microorganisms to target them to the lytic vacuole/lysosome for degradation as part of macroautophagy.
Identifier: GO:0005776
Synonyms: autophagic vacuole
Parent terms: is a vacuole
Child terms with annotated genes: autophagosome membrane (24); amphisome (1)
